NKRF (NFKB repressing factor)
Homo sapiens, ChEA3 tissue library, heart

Content: genes co-expressed with the factor in samples of this tissue

Co-expressed genes (300):
JADE3, MTMR2, ZNHIT6, WDR53, ZNF473, RIMOC1, DNAJA1, SLC35B4, HMGXB4, ZSWIM6, PSTK, ZBTB2, RIOK1, GOLPH3L, MED1, DERA, GSKIP, NIPA2, USP14, POLR3F, UTP14A, CSTF3, CCDC77, DDX55, DDX52,
SLBP, PIP5K1A, YTHDF1, LTV1, OLA1, ALG8, C10orf88, ELAC1, MIS12, ATMIN, TDG, NOL8, ZDHHC6, POLR3C, KIAA0753, DDX20, CSNK2A2, CWC22, CSE1L, LSM14A, BRAP, SPRED2, TLK1, ASF1A, E2F3,
YAE1, WDCP, MFAP1, BAZ1B, TMBIM6, RNF4, ZBTB24, TLK2, TENT4B, NUP50, ACTL6A, ZBTB49, SACM1L, DDX18, ZSCAN9, UNC50, SPAG1, PRPF38B, NIP7, TRIM5, EIF2S1, DDX31, ZBTB33, ZNF35, VIPAS39,
PHF20, MEX3C, GMCL1, BTF3L4, TOPORS, SDAD1, SNX5, KLHL20, VPS4B, RNF111, PIGC, ZSCAN21, PGBD1, RMI1, DDX47, ETF1, DCLRE1B, RCN2, ZNF354A, TTC17, CCDC174, AHCYL1, RNF34, C8orf76, FAIM,
ZC3H15, NUP153, C1orf52, BRCC3, KCTD6, PIGCP1, LARS1, UTP3, EIF2B1, MAK16, USP7, DCAF13, STAU1, XRN2, WAPL, RCOR1, ENOPH1, BPNT2, CWC25, PPP4R3A, PLAA, GDI2, PRKCI, SLC71A1, SEC24A,
SEC24B, DERL2, WDR75, ARL13B, UTP25, RPL6, POLG2, POLR1C, TIGD2, CEBPG, TCP1, CCDC6, USP42, TMEM60, PSMD1, CHD1L, CCNJ, ASNSD1, MYO6, LRRC8D, CNOT9, PET117, TULP3, GOLGA7, CLINT1,
CPSF3, ORMDL1, TAF9, ABRAXAS2, ZKSCAN4, ERI1, PHAX, DUSP12, BAG5, WIPF2, TOPBP1, VEZT, PCGF6, PPIL4, PSMD5, CENPS, RFX7, SRPK1, SENP1, ETV3, METTL18, ZNF202, PUS3, ZSCAN16, TAF5,
AADAT, OXSR1, FMNL2, UTP14C, CFAP298, POP1, GTPBP4, AATF, DUSP11, ZNF195, CAPRIN1, RP11-155G14.5, DNAJC2, PNO1, APTX, GLA, RBMX2, SGPL1, CDC23, TMEM39A, MRPL3, SMC3, PLEKHA8P1, WDR43, SYNCRIP,
SP1, GTF2H3, ZSCAN22, SERTAD2, PNN, NSUN2, ADAT2, AP2B1, TMEM184C, MGME1, HSPD1, ZBTB14, WDR5B, URB2, ZNF134, PRPS1P2, MAP3K7, NKAPD1, NARS1, CBX1, EIF4G2, ZNF280B, TBP, ZNF92, RARS2,
ZNF391, SKIL, KANSL2, RHOA, CCT6A, PPP1R10, RPAP3, FASTKD3, MTNAP1, GOLPH3, MED20, QSOX2, SLC37A3, PRDM10, SLX4IP, ZNF155, RFWD3, ANAPC7, PDSS1, CD2AP, RAN, CTNND1, DCPH1, C4orf46, CREB3L2,
ZC3H7A, MINAR1, ACTR2, NXT2, GCH1, ZW10, TMEM243, GNAQ, NFYA, MSL2, CCT2, DBR1, TSR1, CHAMP1, SMARCAD1, DIAPH3, NLN, AGFG1, ZNF280C, RMND1, PRRC1, PSMG2, TAF1B, CNN3, LUZP1,
SNX24, CSTF1, PHAF1, TBPL1, RAD18, XRCC5, ABHD17B, NOC3L, ZFP69B, ZFC3H1, DDX42, ZNF281, FCF1P2, SCAF4, FXR1, ZDHHC13, CCT5, ZBED4, PRRC2C, AIDA, HLCS, SOCS4, SLC30A6, EXOSC3, TRIAP1
